Relations of Homo sapiens KRT8P39 in curated interaction databases, through Pathway Commons

KRT8P39 interacts with TRIM25 (BioGRID) [PMID 29117863].